Organism: Homo sapiens
Source: ChEA3 tissue library, skin
Content: genes co-expressed with the factor in samples of this tissue

Co-expressed genes (300):
RPL19P18, MED28P4, MTND5P28, RPS26P8, PYHIN5P, RP13-235E23.1, RXFP1, PGAM1P9, RSPO2, SYS1-DBNDD2, RPS2P39, RP11-26J3.4, DEFB109D, RPL17P45, RP11-299J3.6, RP4-785J1.1, RP11-831F12.4, PRMT5P1, SUMO2P5, SOCS5P4, RP11-50D9.4, LA16C-360H6.2, RP11-390P2.2, IFNA5, RP11-175E9.2,
SMIM9, AKIRIN1P2, EIF3KP3, RPS7P12, MYO5BP3, RP11-91J3.1, RPL7AP12, OVGP1, RPL38P4, RPS26P47, RP11-184B22.2, RP11-118N24.2, CHCHD2P5, RP11-428P16.3, H2BC19P, FAM185BP, ACTG1P18, SH3GL1P2, RP11-108B14.1, RP11-274B21.5, RP4-728D4.3, AP000349.1, AP000349.2, KCNE5, EHMT2,
H2BC20P, HINT1P1, RPL37P3, RP11-155G15.3, RPL36P18, EIF4A1P13, MT1F, ASS1P1, AC015977.5, RPL7P43, RP11-54O7.10, RP11-264F23.1, CTD-2057J6.2, FAM131B, NT5C1B, AC007256.5, RP11-59K5.1, RP11-293K19.1, EEPD1, RP11-237P21.1, OR7E43P, ANTXRL, DTX4, LINC00328-2P, IQCH,
DUTP6, GABRR1, RP1-206D15.5, HNRNPA1P19, RP11-58K22.2, RP5-1158E12.2, DPYSL4, SPTLC1P5, RP11-373E16.1, ZC4H2, BP-2168N6.1, RP1-292L20.2, CPLANE2, TOP3BP1, RP11-157L3.10, SDHDP6, DOK5, ZNF347, SETP9, RP3-405J10.2, ZNF256, PATZ1, RP11-129H15.1, RPL17P1, RP11-51L5.7,
HAUS4P1, SLC10A1, AC006538.4, BANF1P4, RP11-12A20.13, KRT18P63, SAXO1, ST8SIA2, SUPV3L1, TZMP1, PCBP2P1, CTC-444N24.9, CTD-2311A18.1, MUTYH, RP11-690D19.4, MAPRE1P1, FOXR1, CTD-3236F5.1, RP11-399N22.3, IMPG1, HSPA8P20, PSD, DCAF4, RP11-234P3.4, RPS19BP1,
AC016724.6, RPS20P20, ZNF736P3Y, EMC9, RFX4, PRDX3P2, RPL23AP89, HMGB3P14, PDXP, GBX2, TTYH1, BFAR, RP11-793K1.1, RP11-175B9.2, RP11-681L4.2, ARPIN-AP3S2, CTD-2024I7.1, MYL6B, MTND4P15, TGIF2, ZNF516, GREB1, PRTG, RP11-6C10.1, SLC25A42,
RP11-38G5.3, CCDC28B, DPYSL5, ALKBH7, BBS4, SIRT2, SMC4P1, MZT2A, NES, POU3F4, SDAD1P1, SNRPGP6, ZNF511, CUEDC1, CRMP1, PIN1, C19orf47, PRR5, POU3F2, RP11-571M6.15, RP4-800G7.1, RP11-592N21.1, NUBP2, MTND2P38, RAB8B,
SETD9, RP11-295P22.4, ILDR2, CHCHD3P1, SOX1, AC092570.4, CTNNA2, SLC25A38, DCC, RP4-562J12.1, CTD-2270N23.1, FAM151B, RP11-63P12.2, AC006116.22, IGFBPL1, SOX3, ZNF576, FCSK, CTNND2, SOX4, XXBAC-B444P24.10, CELF3, VPS72, CARHSP1, SEMA5B,
RPL36AP48, AZIN2, PNPLA4, LIPT2, IGDCC3, EN2, NKAIN4, RPA2, COPRS, RP11-452K12.6, SMOC1, ABCA1, RPL39P34, RANP7, CTF1, CRB2, SPSB4, CTXN1, ST13P13, NPM1P51, FRG1CP, TMEM151B, VMO1, MARK2P9, CARD19,
DDX11L9, CUBN, RP11-216N14.5, RPUSD1, GPX1, ZNF428, PCBP4, MTCL1, CLPP, RP11-484D4.3, RP11-464D20.2, OR7E128P, MAD2L2, TUBA1A, HIGD1AP4, SIVA1, BAX, SLC67A1-AS, AC006116.14, SLC25A6P2, CYP3A7, OR7E5P, AC080002.1, RPS15AP3, CEACAMP7,
PCDH19, RBM4, TEAD2, LRRC4B, RP11-147I11.1, RP11-89K11.1, APLP1, LRRN3, RP11-463C14.1, LRRC55, ARL6, POMT1, STRADBP1, RP11-272L13.4, NCAN, CAP2P1, ZNF517, CCDC192, NRBF2P5, PCDH8, FAM86HP, CNPY1, MRM3, KLHDC8A, RP13-444K19.1,
SNRNP25, RP11-609L23.2, TUSC2, SLC35H1, C8orf48, RPL21P47, MSRA, APC2, TSEN54, KCNC1, TNXA, ERICH6B, P4HA3, RP11-144C9.1, SH2D6, TEN1, CNGB3, COMMD5, WSCD1, ST6GALNAC5, FYN, LSM7, ZNF629, SDHCP2, EIF5AP4

Transcription factor: ZNF71 (zinc finger protein 71)
